# cellular response to amyloid-beta

Organism: Homo sapiens
Source: Harmonizome dataset GO Biological Process Annotations 2025
Set type: biological process
Association: gene-biological process associations from curated gene annotations
Measurement: association by literature curation

Genes (37):
CD36, TLR4, CACNA1A, TYROBP, CDK5, CASP4, SYK, GJA1, GSK3B, NGFR, ITGA4, FPR2, ATP1A3, ADRB2, FYN, AGER, C1D, APP, VCAM1, EPHA4, PRNP, GPRIN1, TREM2, CACNB1, IGF1,
ABCC1, PSEN1, ICAM1, NTRK1, TLR6, GRM5, IGF1R, SNX6, GRIN2A, CACNA2D1, FCGR2B, LGMN

Link: http://amigo.geneontology.org/amigo/term/GO:1904646
